cellular response to aldosterone (GO:1904045)
Mus musculus, miEAA, GO Annotations indirect mature

microRNAs (3):
mmu-miR-5116, mmu-miR-135a-5p, mmu-miR-124-3p
